Organism: Homo sapiens
Source: Harmonizome dataset JASPAR Predicted Human Transcription Factor Targets 2025
Set type: transcription factor
Association: target gene-transcription factor associations predicted using known transcription factor binding site motifs
Measurement: association by computational motif search

Genes (2500):
H4C15, KRTAP4-12, KRTAP4-4, KRTAP4-3, KRTAP2-3, H3C7, KRTAP4-6, H2BC4, KRTAP4-11, KRTAP4-2, ZNF835, KRTAP4-5, KRTAP4-1, KRTAP2-2, KRTAP4-8, LINC02893, FAM25G, PPY, S100Z, DPEP3, SPPL2A, KRTAP16-1, CCDC74B, PXDNL, ATG4D,
PIP4P1, BUB1B-PAK6, COLEC11, ST20-MTHFS, ZNF821, KRTAP10-11, AFDN, IGFBPL1, CCZ1B, MYZAP, IL3RA, PSG8, P2RY8, SCYGR1, RNF7, SCYGR7, MAGEL2, ASMT, FAM236C, PLEKHG5, RNF224, PROC, CROCC, IL9R, PEAK3,
PLCH2, KRT85, PIP4P2, GPRC5C, TRIM6-TRIM34, PRR23D2, SCYGR5, ADGRG5, TIMP4, TAC4, ATP6V0D1, ERVFRD-1, SLC6A4, PRR35, CXCL10, SLTM, NAPSA, CDH2, FLII, PRPH2, MINAR2, ZNF646, CTAGE8, DPP7, CNOT6,
OR51D1, EVPLL, CDPF1, DPEP2, DAND5, FBXO11, SEPSECS, TARP, TMEM213, ACTG2, BTNL2, CST7, RGL4, HNRNPCL4, KRTAP5-2, AVIL, GPT, NR1H2, KRT78, ACOT8, ADCY5, TMEM158, PPP3CA, KRT86, RGPD3,
PCDH11X, PCDH11Y, PDK3, ADGRG3, IL1RN, TBC1D3G, DUT-AS1, RRP1B, FAM240A, GNG14, IL10, INKA1, LYPD6B, SLC50A1, DLEU7, TRPM1, CAPN9, STRA6, CARMIL3, LCMT1, EIF4EBP3, CAMK2G, PDHX, UGT3A2, LINC02560,
SLC4A10, DUSP12, HMHB1, BATF2, PIKFYVE, SPRYD4, ART3, MDM2, CPXM1, RNASE12, VPREB1, LSM10, DNM1, SCYGR3, EME2, GID8, AIFM2, GGTLC3, SCYGR6, IFFO2, SERPINB6, SEC16B, NSFL1C, LAX1, OR7G1,
SNRPD2, CACNA1S, NPIPA8, KRT83, CCL2, GNPDA1, NBPF8, PLEK, ZNF668, KRT6C, LTB4R, CIDEB, H2AC11, COPS3, PIGU, TEDC1, FGD4, CEP295NL, LCTL, ADI1, CCT3, LRP8, SCYGR8, CILP, ARMC5,
RSPH6A, ACSBG2, CCDC160, UBAC1, SDCBP2, MTMR14, MEGF10, REXO2, KY, PODXL2, CFAP70, SPRR2A, UCMA, TCHH, KDELR2, SAPCD2, KCNJ18, RPL15, SMIM10L2B, GHRH, NEXMIF, NIT2, AKR1B10, MBLAC1, SDF2L1,
CELA2A, TUBA4B, TIMM22, PCDHB16, MORC4, SLURP2, AGBL1, COX4I2, RNASE10, ADGRE5, UBE4A, SERPINA9, SF3A3, PAH, MAGED4, PLSCR3, SLC45A4, HSPB1, TUSC2, GSPT2, UAP1L1, CORO7-PAM16, DHODH, PLA2G6, SORD,
STMN4, PADI3, PDZD2, SIGLEC7, FAM193B, ELOF1, CAMSAP2, MAP4K2, F8A3, SLC2A13, GGT5, SNX14, ZNF581, ZNF580, INO80E, NCBP2AS2, CCDC74A, PLD6, TACR1, TSTD1, HMGCS2, PPIAL4E, IRF2BP2, SZT2, KRTAP5-11,
DHX34, METTL17, GLG1, NECTIN3, SCGB1C2, BRD1, NPRL2, TRIM64C, CENPS-CORT, ALKBH7, TTLL10, SYCP2, EIF4G2, SLC37A3, ZNF652, LCAT, OBSCN, RAB43, BCL11B, ICE2, ZSWIM3, ETNK2, ABCC8, CITED4, PDCD2,
OR2V1, CYP11B1, USP2, HPS4, CIB4, MYG1, OR1J1, ANKRD39, RAB5IF, SOS1, NLRP2B, NDUFS2, TBC1D3I, APOBEC3D, AVPR1A, UBE2L3, PGAP1, MRPS34, NSG1, PCMT1, SERPIND1, BHLHE22, NOP2, USH2A, KRTAP10-12,
OPN1MW3, SNRNP35, KRT81, ZNF3, RPS4Y1, RTN4, SNX8, ADRA1A, GPX2, SAMTOR, AKAP10, CDRT4, TLR8, ASCL2, SYTL1, GNAT1, TMEM167A, TES, HROB, MAS1L, MYH13, RANBP1, MRPL41, LHCGR, TTK,
PIWIL3, TERF2, AGTRAP, SYNPO2L, SCGB3A2, POLL, ASAH2, LRIG2, KRT31, ICAM3, NDUFAF1, HOXC8, IL17REL, TBC1D12, SHISAL1, FREM3, MYOM2, AFF3, RNF43, KCNA2, GRAPL, PRKAB2, BOK, TRIM56, FAM220A,
SMIM10L3, SLC15A1, ZNF282, DIDO1, RERE, ANKRD2, ACD, ANKRD65, SLC51B, RCAN2, CTSW, SPANXA2, TASP1, SEC14L3, CYB5A, NDUFAF3, CNRIP1, TCERG1L, PCNX4, CNBD1, MED25, MSL3B, MICOS10, HEATR9, LTB,
NCAPG, ACY1, POLR2L, KIF3C, SAC3D1, SLN, ARPC4-TTLL3, BRIP1, SLC25A47, QRFP, SEMA7A, MUC17, UNC119, MIEF2, THEM5, CHST12, NDUFA2, GPHRA, DGKI, DDX56, CCM2, SSBP4, KCNJ6, GEMIN5, PHGDH,
ATP5IF1, BAHCC1, USP18, TBC1D17, PLCB4, ITGAX, RMI2, ATP6V0A1, OCA2, TRIM37, NICOL1, TIPRL, RNASE1, LHX5, MRC1, CDH15, PAK4, SIAH2, MOGAT1, U2SURP, IFNE, KCNN3, ENSA, SGPP2, USP27X,
PTAFR, DNAJC5, FPGS, ZBED2, VWA5B1, LGALS12, TMPRSS11B, POMT1, GPR39, BEND6, TJP2, LCE3B, ITM2C, PRB3, SPAG4, ZNF485, SMARCAD1, PPP1R15A, PON1, GSTM4, MTHFD2, FRS3, TOMM6, HMGN3, ZNF394,
DOHH, DHTKD1, OR51L1, MTERF3, METTL5, WWOX, CYP4F3, NPDC1, BBS5, SLC28A1, MCTS2, SRGAP2, CLDN15, CST4, NPIPA5, GPNMB, SCO2, DNAH14, SLC5A11, SRL, EVPL, MTCL1, TNS1-AS1, STK4, TTLL2,
ZBTB47, CXCR5, CHRNG, PRKCSH, PLGLB1, CIITA, UGT1A5, GPS1, UGT1A4, CNPY3, PRAMEF26, PLAAT4, KIF5C, MAP3K9, SYT12, MPV17, ENO4, PUS7, ZNF91, POTEF, MTERF4, GSTT4, GFM1, UGT1A3, NUFIP2,
STK11, CHCHD7, DUSP13B, DGCR6L, NANS, FIGNL1, LRRC15, URAD, ACTRT2, SLC7A4, ZNF213, MOGAT2, LARP6, GNB5, TREML2, MOCOS, HEBP2, KRT6A, GNPDA2, FCHSD2, KCNK6, KRTAP12-4, TUBA3E, IKZF4, RBM33,
STK32B, TBX21, UBL5, FBXL12, GPR139, ABCA3, CEP250, MPHOSPH9, MYOD1, ZNF461, GPD1L, MRPL35, HOXD9, SLC38A11, LRRC58, PGLYRP4, ERICH4, IL7R, POLR1D, ZNF687, PERM1, MVD, ZNF860, FUCA2, BLNK,
CCDC200, TAF11L7, SNCG, SLC23A1, PSMD6, DENND1C, CD79A, POLGARF, TDRD7, UBQLN3, SMIM14, IFNL1, CMTM4, ZSCAN5B, CLVS2, KRT6B, LETMD1, TMEM80, ATRN, TMEM278, LNX1, PPP1R10, WNT4, ZNF7, ZBTB2,
OR10H1, GKN1, REC8, MUSK, DCP2, NACA, TRAF3IP2, SIX6, CCDC166, GRID1, NPIPA2, LTF, LYPD3, NCBP2, ZBTB43, SEPTIN8, CLN8, WWC2, ZNF799, GDNF, TMCC1, MED8, DEXI, UPF1, LRIG3,
CADPS2, EPHB2, SAP25, TSC1, ANKAR, PANX2, HAS3, EEF1AKMT4-ECE2, REV3L, CYSRT1, IDI1, SP3, TEX15, ZNRF1, LRRC74B, OR9A4, APOB, TAF1C, AURKAIP1, EGLN1, ZNF319, CSF2, ADAMTS4, SOWAHC, CDCA4,
SLC47A1, PRDM8, ROCK1, ADSL, SCYGR4, BLK, CYP21A2, USP48, NMRK2, METAP1, FUBP3, SPIN2B, KRTAP10-2, BMPER, ACTL8, FCGR2A, MC3R, CCR1, PROP1, LALBA, MIPEP, SLC30A10, SLIT3, ANKRD52, ERCC6,
ZNF813, UPB1, OPRD1, GCC1, PTCD2, OXER1, SPRR1B, ST8SIA6, MPG, LRIG1, SLC75A1, KRTAP1-5, CLEC4F, MGAT5B, GBX2, ZNF879, ITIH3, KCTD2, NTHL1, NPRL3, FOXJ2, SPNS1, DFFB, ZBED11, LTA,
GNAI2, CCDC192, KRTAP1-3, CHD6, MAPK14, KCTD17, PCCA, ZNF648, MT1E, ZNF443, SLC35D4, TENT5C, RORA, TUBB3, CTAG2, CENPVL3, ADIG, PINX1, NOVA2, VAMP8, GGCX, NDRG3, SRPX, ACSF3, GAS2,
FANCF, LCORL, CYP11B2, ZNF660, RAB40C, CLDN19, NUPR1, ENPEP, CLCNKB, IFNL2, LRRC4, DAPK2, RAB19, STAT1, DUSP28, ZNF529, ZNF275, LCN9, PROX2, STK39, PTPN12, ATP2A1, KRTAP5-1, MATR3, CLIP2,
AMFR, ZYX, KSR2, NID2, HR, AQP2, RXRG, KRT33A, CHIC2, PDE8A, SRRD, GEMIN4, FAM78A, ZFP41, UNC45B, SLC25A6, LIPE, EXOC8, TRABD, ANKRD23, SPATC1, ARMCX5-GPRASP2, PRSS16, VPS39, F11R,
TBC1D3K, TBC1D3E, MT1X, RNF225, S100A9, ACTRT1, LAIR1, CUL9, ISOC2, BANP, STAP2, SPOUT1, ISG15, CTXN3, NFKBIL1, TPSG1, PANK1, MEI1, ZBP1, PPEF2, HBEGF, APOBEC3G, EIF2B4, LGALS3, HEPN1,
SFTPA2, ODAPH, AZIN2, TEX19, ZBED1, DHRSX, TPST2, KPNA7, HSPA14, MSANTD7, DRICH1, TAS2R41, EME1, FAM171A2, GPR15LG, MARK3, CSF1, FARP1, ZNF329, BAZ2A, AAR2, RPS20, NOL6, ZKSCAN2, VIL1,
POGLUT3, RFPL1, ATP10A, RNF186, TMEM94, TMEM109, MYO7A, ZNF285, LARP1, CST11, CATSPERG, MIOS, PTPN23, IL32, MYO5A, GAPDHS, GPR155, EIF2AK2, EXOSC6, CXCL5, VAPA, RHBG, CSPG5, CRABP2, KRT33B,
TYK2, ABCF3, ARFGAP3, PARP10, PRLH, RCCD1, HLA-DOB, CA14, DCBLD1, MICB, CDNF, IQGAP1, OR14A2, ENTPD2, CFAP107, LCE5A, CRTC2, NAE1, ERBB3, CA5A, STX4, CEP135, SFXN5, BOC, NAV1,
PRAMEF7, OR10G2, NUTM1, NOP10, ANKRD22, DNA2, KBTBD6, CRTAC1, LHFPL5, HSPA6, ARHGEF2, MTMR6, TSC22D4, AK2, CAPN11, SCAF11, NDUFB2, TRNP1, OR10A3, TNFRSF13B, NIBAN2, SCOC, HUNK, STK32C, WSB1,
GNE, LCE1A, THY1, ATRNL1, EMC4, NOCT, RBM44, CD8A, STMN2, ISX, ANKRD30B, ZNF793, TCF15, AGAP3, COX6A1, ACSM4, SRPX2, PPP1R14A, MTMR12, FBLL1, PIK3R4, GTPBP8, IGFBP3, MORN3, BMP4,
SYN1, GNL3, TNP2, YWHAQ, COG8, PCSK6, ZNF397, ATP7B, PCOLCE, HS3ST4, PPM1H, RNF141, AK8, TMEM92, FKBP5, PPP4R1, RPS21, CRIP2, CANX, ADPGK, THSD7A, LHFPL3, FAR2, CTHRC1, NCK1,
NCOA3, ARL4D, CCDC194, ARHGEF6, GRK1, AP5S1, CST9L, STIL, GARIN2, SLC44A1, DPAGT1, NOTUM, ZNHIT1, PRB4, TFAP4, SNAP25, TTR, ADAMTS15, NDUFS1, SPOCK2, DPH2, FAM240C, NPIPB8, SIGLECL1, CFP,
DLG1, ADO, IDH1, KRTAP13-1, ASTL, NPIPB13, TUBA3C, SLC39A2, ASB1, XAGE1A, TMPRSS9, CRH, MYADML2, TPBG, AMZ1, NLRP1, GPX4, GDPD5, PPBP, ANXA9, MAP4K5, GOLT1B, PHLDA3, AK1, RSAD2,
KIF7, HLA-DRB3, ZBTB35, IL22RA2, PARD3, MESP2, JAKMIP2, ZNF563, NLRP3, ROM1, ARHGEF37, CSNK1A1, RASSF2, SHOX, CST2, PWWP2A, ASCC2, BCAP31, RPL11, CDIN1, CARD9, GPHA2, PCYOX1, TERB1, NPHS2,
PTDSS1, ARNT2, PLA2G4F, MICU3, PITHD1, SLC8B1, PIP4K2C, ATF7IP, F12, RTF1, ZNF534, LGALS9C, CHRNA2, SPDEF, SIRAL2, STRIP1, BCKDHA, RPS9, NR4A1, OTUD6A, NPHP1, ZNF160, NME6, PTGIR, GJA10,
ACTN4, ZNF395, ZNF22, TPST1, KLKB1, CADPS, BCL2A1, PAK1IP1, DNAAF11, WASHC2A, WASHC2C, LAMTOR1, TOMT, MIPOL1, TNFAIP3, CHD9NB, IL24, NCAM2, SEZ6, APOD, CTAGE6, POLR3GL, EIF3CL, LRCH3, CPNE3,
ZNF726, NEFL, ALG11, ATP13A3, ETV5, CNOT7, ACACB, ZNF93, COIL, NXF1, GPR31, ZC3H3, NME4, TAGAP, KRTAP13-2, CHRNB4, DCUN1D4, GNA15, RAMP1, GMNC, CABP5, FKBP3, HNRNPH3, PRNP, MOB2,
NLRP2, IFITM1, MINDY1, CCL3L3, MGAM2, LCN15, NANOS3, CSRP1, LZTS1, TARM1, KLC4, THRSP, NAP1L5, NCAPH, ATP6V0A2, GPATCH1, TNNI3, LMO4, SIGLEC14, SIGLEC5, SH2D2A, ABCC9, GALP, PSAT1, RFFL,
ZSCAN30, TREX1, PI16, NUP160, MOV10L1, RAB6A, RAB6D, NOP58, KRTAP24-1, ALPK2, ATP1B2, SNUPN, CTSK, TUNAR, UBTD1, BABAM1, TBC1D25, HOOK3, FAM78B, NUDT14, DCUN1D1, SNX10, LDHD, ARPC5L, RPL35,
CD1E, DIPK2A, MAPK1IP1L, AIF1L, TOMM5, DECR1, LTA4H, AGAP9, KCNH1, CRYGB, ANXA8L1, AKNAD1, CLCC1, MYO3B, SMIM40, SLC35E2B, HDHD5, BCL2L12, MED24, ZNF627, UBA52, HYPK, AKR1C1, ROBO1, MTIF2,
NTNG2, TOM1L1, RPS3A, OR52B2, SLC30A6, TSPEAR, DNAJB6, ISCA1, RBL1, TTC24, TTC31, CCDC142, CAPN2, TVP23A, ZNF709, RRAD, CARD16, ERCC1, TMEM115, LILRA6, PHOSPHO1, HCAR2, XYLB, SLC38A3, KLHDC4,
FUBP1, GIPC2, F8, PSMB11, AMHR2, VWA1, CYP3A7-CYP3A51P, TRNAU1AP, NUP214, DOP1A, CRTAP, SFTPC, KCNMA1, TAF6, AZIN1, FAM184B, CLEC1B, CCDC27, SH3KBP1, CSTB, STX2, GOLGA7B, WDR44, PIGO, RNF112,
NR3C1, TPD52, STON1-GTF2A1L, ARCN1, AXDND1, CYP4F8, GINS4, RBL2, MUC20, TNS4, SKOR2, PEDS1, METTL23, PYGM, SBK3, CDC45, UFD1, MMP1, C5AR1, BSG, IRAK1BP1, KIF1C, TOX2, THPO, ARHGAP27,
LCNL1, KIAA0040, ULBP1, DHX29, MTREX, PRSS53, CFAP53, PSMG3, TMC1, PSRC1, SLC7A13, NPBWR2, MROH1, ERP29, KRT84, LAS1L, DEGS1, CHI3L2, TREM1, SPDYE18, PDPK1, TMEM95, TNFSF11, NABP1, HNMT,
LAMTOR4, VAMP7, UTP11, MADD, TMEM223, PACSIN1, FBXL2, CPED1, MAP2K7, PRICKLE1, ATP6V1G1, U2AF2, GCAT, TMA16, FUT2, NODAL, ZBTB16, TAC3, XPNPEP2, POLE2, INTS6L, INS-IGF2, INS, HLA-E, TNFRSF8,
POTEB3, FASTKD5, CD84, SLC5A1, AOPEP, SPG11, ATP6V1G2, CR2, ACE, FUT3, CORO1A, NEU4, BCO1, TENM2, FZR1, SCN5A, PBX4, ADHFE1, CTNND2, SPART, CMPK1, MAP10, ZMYND12, COX6B2, TBL1X,
VMP1, CFAP47, TAF1L, TMEM203, NDOR1, MYH14, WDR53, ZNF83, CDH18, PKIA, RHOXF2B, OTOP1, NKPD1, SMIM46, NALF1, PRR33, PI4K2B, KRTAP13-3, CD109, ASPH, INO80B, DEFB115, CLPTM1, NAALADL1, KNDC1,
TMCC2, POLR1A, CHRNA5, MIA3, GABARAP, KIZ, LIAT1, ARHGEF19, NLRX1, CASC3, NEFM, CLBA1, CREBL2, ZNF727, S1PR3, TNFAIP1, IFT20, CDH23, NRIP2, CFAP36, PUS3, ZNF197, SLC38A1, PRR23E, IFNL4,
GOLT1A, ATOSA, KITLG, ABHD3, MIB1, GPIHBP1, VMA21, NDUFB7, ACKR5, SMIM42, TRIM17, TAS1R1, SLC29A2, COLEC10, SIGLEC8, SET, MPHOSPH8, TMX3, CCDC102B, ASCL5, GPR37L1, CTPS1, MAP2K5-DT, RUNX1, QDPR,
SPAM1, TFB1M, FADD, SEL1L2, CD81, LGALS9, LZTFL1, POC1B-GALNT4, PKIB, SERINC1, OR5D13, KLHL35, XXYLT1, LPA, ISY1-RAB43, JTB, PRSS22, EN1, LEFTY2, RBM34, CBR1, PRAMEF14, TCF7, OR4D2, TAS2R38,
SLPI, RAB4A-AS1, MAPK8IP3, SUGP1, DGKK, TMEM210, UBE2Z, SPATA31F1, TAF11L8, PRAC2, CDC16, PEBP1, VSIG10, SIGMAR1, AHR, SLC25A15, PCNA, ANKRD55, LRRC8D, SDCCAG8, EXPH5, ENTHD1, LONRF2, ZNF354A, IFITM5,
MEIOC, SDF4, MYL4, CPAMD8, CD44, STK24, S1PR4, DYDC2, TAF1D, PSMA8, SPRR2F, SLC35D1, PKP4, PDLIM5, HSPB3, SLC7A10, LIMK1, MOCS1, CT45A1, BTBD19, ASPRV1, GPR18, ACTL10, TMPRSS5, RAP1GAP2,
SLC25A41, MAP6, ZNF212, NOL9, UBE2QL1, ANKRD17, CA7, ACSBG1, MINK1, CDA, TMEM145, GPBAR1, MAF1, CCL4, CLDND1, PIK3C2A, NUCB2, LITAF, EPHA7, VPS37C, CADM2, FKBPL, PWP2, FCGRT, SERBP1,
SNAP47, COMMD4, COPS4, ANK2, HIF1A, PANK2, TOR2A, CDON, LAMA2, LRRN4CL, KCNG4, PRAMEF13, SGK3, TMEM132C, LRRC34, LRRIQ4, B3GNT2, LRRC71, SLC25A2, TNFRSF18, RFTN1, SCYGR10, MAFK, TMED2, ADGRV1,
CYP4A22, CNBP, DBF4, EXTL3, PDE4C, CROT, FBXL15, ASS1, ACAD9, FADS6, BORCS7, BAD, RDX, CCL25, NQO2, NFRKB, HCRT, HERPUD2, SCARA3, OR6J1, RPN1, UTP14A, MED9, CCDC188, SEPTIN10,
PRSS50, DNAJC15, CD36, FAM181A, UBA3, SMARCE1, COLQ, MYO1E, CCDC73, SPATA32, PDIA2, NRAS, RHBDF1, DENND3, SKA1, CRY1, PDE3A, OR14C36, GBP5, DHRS7B, HLCS, ACP4, GSX1, GRPEL2, EXOG,
SYSRN, SLC29A1, UCN3, COX18, CD99, UHMK1, LEPROTL1, PGLYRP3, TMEM170B, ZNF114, OXNAD1, LARGE2, PDE5A, NAA11, RRAS, ERN2, ANP32E, SOWAHB, CRK, MT1M, APBA2, TMEM204, DEFB103A, MCMBP, FYB2,
DSCAM, PRAMEF1, TKFC, HABP2, SEC14L2, LEUTX, IGSF9, SLC22A17, ARHGEF12, LRRC38, GPC3, KRTAP10-3, OR4A15, MPZ, QTRT2, TCEAL6, LRRC10, TRIM58, C1QA, IGFN1, FAM47E-STBD1, GZMH, TMIGD2, FAM246A, SOX3,
P4HA3, F13A1, URM1, GCSH, SPEM3, TNRC6B, RPS19, UBB, PSMA7, TAS1R3, SLCO3A1, LRRC2, SOCS5, APMAP, CTSV, CPXCR1, PLOD3, ISL1, UBE2G1, PUDP, CHTF18, PKD1, GLYCTK, ZNF382, TXNDC11,
PIGV, B3GNT8, CPNE6, GTF2IRD2B, CACNG5, CENPX, POLRMT, MYOF, MTRF1L, INPP5D, RNF139, OCIAD2, GSE1, SHF, ASB18, LGALS1, TRMT61B, PLPP6, JDP2, WDR37, FBXL13, TEX26, KRTAP9-4, PHYHD1, SEMA3G,
FASTKD4, P2RX5, NAP1L3, OMG, FAM133B, MDFI, NPTX2, PAQR9, SLC23A3, PHGR1, MYH9, ERI1, TMEM245, NEGR1, PET117, RELB, H2BW1, HACD3, SOX21, CD70, NELFCD, CLMP, SOX7, NAA30, POP5,
CTRC, RSKR, KLHL3, GLOD5, GCM2, STIP1, KRTAP9-8, H2AX, KIF18B, CCDC185, ST3GAL3, SUSD5, PTGDR, BRICD5, MRPS2, MYT1L, TPO, CFHR1, FAM50A, NBPF11, YTHDF1, IZUMO4, MOB3A, FAM171A1, WNK4,
SQSTM1, FAM162B, TTC39A, HSF2, LMNTD2, COX14, TP53BP1, TBC1D28, HPRT1, BCHE, PCDHGA2, ECHDC2, GPR61, CLPP, CDY2A, SLC49A4, TRIM14, TPTE, SLC7A6OS, PRMT7, GPR137B, KCTD8, FCHO2, NDFIP2, GALNT17,
TLK2, CREB3L3, WDR41, OOSP4B, RALYL, FMNL3, RAB23, NHLRC1, GOLGA8Q, GOLGA8N, WDR90, DYNLT2B, USP42, JADE1, ASDURF, CHODL, PSTK, CCNG2, RPN2, PITPNM1, USPL1, CCNB1IP1, CRISPLD2, NPPB, MYO5C,
DYNC1H1, HMGXB4, TMEM41A, VRK3, CTSA, KRTAP1-1, BEGAIN, LIMD1, DEFB103B, SPINT1, DNMT3A, STARD9, KRTAP3-3, MYCBP2, TRIM62, SULT6B1, SCAI, ADNP2, ANKRD49, MRE11, RGL3, XIRP1, STAC3, MMP16, FBXL5,
CPSF1, CACNA2D4, HSPA1L, ZP4, PHF5A, AFF2, FGF11, PEX10, GTF2E2, PBXIP1, ARHGAP17, RPP40, PDIK1L, SHISA5, RSPH1, TBX1, HJURP, MNX1, SEMA3D, RAX2, NBEA, SLC25A22, PRAM1, FAM184A, RPLP0,
TIGD3, OARD1, CISH, OR51I2, EEF1D, NELFE, SKIC2, B3GNT9, OR51Q1, MMS22L, HYI, ILDR1, RANBP9, APLN, KCTD11, HNRNPU, MVP, RHOT1, SMAD7, DOCK11, GAB3, DET1, DNAH7, TM4SF5, SERPINE2,
LRBA, DNAH10, PANX3, USP32, MAP3K12, ITPKA, ZNF207, PPIAL4C, SLC5A2, TOLLIP, IQSEC1, HDAC6, SLC35F1, GPR20, VWA8, KRT74, USF2, ZNF223, SHFL, SNTN, SLC25A23, PRAC1, ST6GAL1, KCNIP1, MYOC,
FIGNL2, ZNF845, PCK2, CCDC187, NSDHL, RIIAD1, RFX6, FBXL17, CLDN3, PPP1R36, IL19, DTD1, BICD2, HLA-DQB2, ZNF526, SLC9A2, PROM1, SEL1L, PSPC1, RASGEF1A, GLS2, ESX1, KRTAP17-1, TRIM7, ZNF276,
CAB39L, RAPGEF4, NFKBIE, SLA2, PARP8, SELENBP1, KRT71, PSORS1C1, PTK7, ADAMTSL4, PMP22, CTAGE1, PCBP3, UBE3D, PJA2, GOLGA6A, CLDN9, RPS27L, GPRC5A, NETO1, FBXO21, CXCL1, MCTP1, FBXO5, CSF2RB,
ZNF260, NDUFAF4, FAM120AOS, ZBED5, NCOA2, RTBDN, TRPM3, KRT34, H1-8, GOLGA8R, GOLGA8O, CAVIN3, CCDC22, DCAF10, KRABD1, NKX2-2, TEX50, KRTAP10-1, KCNAB2, GAMT, TACR2, GSTZ1, POMT2, PLCH1, KRTAP10-5,
ACP6, S100A10, CHRDL2, PPAN-P2RY11, ELOA, PARD6B, KRTAP10-4, CCDC122, SLC47A2, NDUFB1, DNPH1, RELCH, GPRASP2, TRPV3, MAFG, SMIM5, PIGN, MKRN3, PHF8, CRYBA2, MT1G, HIPK4, ZDHHC21, WWP2, PSPN,
SNX13, AHSG, ATP6V0C, TALDO1, SPTLC2, SLCO6A1, TSHR, APOBEC3F, POU2AF1, EDEM2, OR10A4, MT1B, PGAM4, CYTH4, GNG2, TRIM5, OR56A3, NOXO1, TMT1B, DDO, CSTF2T, IL17C, BLMH, AACS, BPIFB1,
NUP43, GRAMD2A, MRPS17, CRYBA4, RBM26, CLEC7A, RLF, NRGN, TBPL2, OR51T1, CCDC69, ARHGEF26, SPEGNB, YARS2, MYOM3, FABP12, HSF2BP, SYT2, EPB41L1, DYRK4, IL12RB2, XCR1, OR8H3, GAPDH, FER,
FAM167B, MBD4, KRT17, THSD8, PIGL, EIF4B, ITGB4, BCAN, NHERF4, SPTSSB, INHA, CRYGN, RPL36, GRIFIN, OR10Z1, ZNF48, NTRK1, PYGL, MT4, RHOD, ADCK5, MORF4L2, GABRQ, ACE2, LZTS3,
SULT1C3, NPC1, IRF9, HSPB7, MYC, OR2L8, APOC1, PUM3, GRAP, CHDH, KIF11, IDE, KLK2, UNK, PCDHB6, CSTPP1, SPDYE2B, ZNF862, SLCO1B3-SLCO1B7, CST9, SLC14A1, NRROS, PIGX, SIRT6, ANKRD24,
RESP18, ZNF614, VWC2, AZU1, IDI2, ATAD3C, PSMB5, FAM53C, TRIB3, CLCN1, RAMP2, PLPP4, INSIG2, ZNF37A, MAGIX, SAP30, EBLN2, SLC6A7, CELA2B, MMP9, PTGER3, ZDHHC8, NIPSNAP2, LOC101928965, HOXB7,
NOP53, XRCC4, CDH17, IL17D, EPHX3, LONRF3, TIGD4, KLHL36, TRIP6, PITRM1, BACH2, ZNF346, UIMC1, CCDC87, CCS, EFCC1, LPCAT4, PVALB, CCDC159, YTHDF3, TM9SF3, CXCL2, DHRS4L2, UBC, VSX2,
MID1IP1, IFI35, ZXDB, NAA16, FDPS, GALNT15, TSPAN18, HPR, FRMPD1, SPMAP2, AKAIN1, GPR173, GPR107, PRIMA1, CCDC121, GZMB, PHF21B, BHLHA9, CMA1, MYOCOS, MAP6D1, MPZL1, TSR1, SCG3, MAP2K5,
MRPL10, LRRC46, PARP9, FMN1, COQ4, TRUB2, MMRN1, CHRNB2, KARS1, CDRT15, PAQR7, EGFL7, LCA5, NIP7, BBS2, KIAA0825, ZSWIM2, OR2T8, TRMT10C, ADAMTS5, ANK3, FBXO40, H2AC4, PGF, TRIM28,
ANGPT2, SLC36A2, ACAD11, DOCK9, JUN, IQCN, MAGEB18, CACNA1H, SNX9, ZZZ3, VAX2, CPOX, NPL, MS4A6E, TBK1, OR9I1, ZNF362, TRPV1, EEF1A1, GRAMD4, NLRP4, POU5F1B, MCFD2, STXBP1, ZP2,
MSH4, SCRG1, HMCES, SMOC2, FGF20, ZNF165, FNDC3A, NPIPB15, ADGB, COMP, SUSD6, SCGB1D1, MS4A3, TEX13D, UBE2V2, ANXA4, LCE3A, DOCK2, EGR4, NCAM1, ARPC2, NAPEPLD, MICA, CCNI2, ACSM2A,
LDLRAD4, PRKDC, MCM4, TMEM39B, PDILT, POMZP3, FKBP15, SLC31A1, PRKCH, GLB1L3, SCIN, UTP14C, CELA1, TMEM91, RENBP, ECE1, CDKL5, SMPDL3A, DNMT3L, LPO, BNIP3L, BBC3, MMP26, NYX, ZNF300,
GFOD1, HSF4, ANKRD35, NFIL3, DCLRE1B, GPD2, ATF7IP2, HCRTR1, CPLX2, PLOD1, DENND2C, OTUD7B, DARS1, RFC4, OR52K1, EPHA5, PPP1CA, RNF13, TMPRSS4, ADAMTSL4-AS2, KRT32, MOSPD3, GNA12, DHX36, CERCAM,
EPOR, LSM14A, TAS2R1, OR51E1, PABPN1L, HAUS7, GRINA, CD27, SLC24A4, TBR1, CTRB1, GP1BB, LDHC, HAO1, SLC35E4, LCN12, TEKT5, KRTAP11-1, RBAK-RBAKDN, IL12A, ABCA13, MYH8, P3H2, FGA, SPANXA1,
CD34, EEF1B2, EWSR1, USP14, KSR1, TSFM, PKHD1L1, CTRL, OR7A5, NIPSNAP1, DIXDC1, SYAP1, SAFB, OR2M5, ATP2B3, STT3A, PDE7B, PYDC5, ADIRF, METTL9, TMEM265, CD33, KDSR-DT, CRYGD, CXCL8,
GIMAP5, HEYL, CDH10, CNKSR1, GALNT2, KAT2B, DAGLB, GLT6D1, SPANXN1, LINGO1, IFNA6, MSANTD3-TMEFF1, SLC16A2, ITGAE, OR2A4, MRAP, MAMDC2, ST3GAL4, ECI1, ADCK2, CFAP161, CST5, PARVB, CASP12, UNC93B1,
MIA, RAB40A, CYLD, GSR, ZBBX, PPP1R9B, COPS2, EPSTI1, GABRR3, DYNLT4, NPIPB11, CALML3, GBP7, SLC30A3, DNAJC5G, HCAR3, MAP4K3, PXT1, P4HTM, PDHB, PRMT8, SNTG1, TMEM86A, IL13, RNFT1,
FEZ2, ITPR2, CCL3, ZNF761, TLE1, P2RY10, RBMXL3, GRIN2A, URB1, ORAI2, CCDC93, TINAG, AMN, GOLPH3, IL17RB, CLEC3A, IGSF22, FZD9, SEC14L1, DCDC2B, CEACAM16, ANGPTL7, GALNTL5, SMCO4, NFE2L1,
DCAF16, HCFC1R1, OVGP1, ANKK1, SUV39H1, GMNN, UPK3BL1, LRRC27, NPIPB6, ZNF558, MBD3L1, LNX2, GNG3, ALG14, NEDD4, BGLAP, TMEM102, CACNG3, GPR119, SP7, ZNF140, CAPN8, BLOC1S2, FITM1, DBNL,
HACD2, ECRG4, VSTM5, REG1B, GOLGA7, OR7G3, SEPHS2, DEFB118, HERC1, GPM6A, NDUFS3, LGALS7B, MRI1, PSG3, H2AC6, SASS6, TRMT13, TMEM255A, ATP1A2, TMEM51, TTF2, SERHL2, STEEP1, PCGF2, TAF12,
HTR2C, NT5C3A, VCY, F9, TRIM49D2, SNX17, DUSP14, DQX1, KLHL24, ITM2B, MYL10, TP53INP1, GSG1, IL13RA2, RPL19, ECSIT, RPS8, PRIMPOL, FOXC2, TJP1, CHMP5, CLTB, MS4A5, PPP2R2C, SEMG1,
TUBA1B, LRRC43, TNIP3, NREP, REDIC1, TUBGCP2, SBK1, ZBTB41, SCN4A, RPRD2, STRIT1, MAGEA2B, OAF, MCPH1, GABRB2, TFAP2C, MTG2, MAP2K3, OR4X1, C1QTNF9, NAP1L2, ABCC11, NDEL1, NPIPB5, ZNF484,
DST, CA13, RBIS, ELP4, IMMP1L, SLC45A1, APOA2, POLD1, ADPRS, NKIRAS1, CENPO, ACKR4, POLN, HAUS3, GJB7, WDR55, FBXO45, IL31, TSEN2, DALRD3, ZNF548, RSL24D1, CMTM8, GNB2, ALLC

Gene set: MAF
v-maf avian musculoaponeurotic fibrosarcoma oncogene homolog. The protein encoded by this gene is a DNA-binding, leucine zipper-containing transcription factor that acts as a homodimer or as a heterodimer. Depending on the binding site and binding partner, the encoded protein can be a transcriptional activator or repressor. This protein plays a role in the regulation of several cellular processes, including embryonic lens fiber cell development, increased T-cell susceptibility to apoptosis, and chondrocyte terminal differentiation. Defects in this gene are a cause of juvenile-onset pulverulent cataract as well as congenital cerulean cataract 4 (CCA4). Two transcript variants encoding different isoforms have been found for this gene. [provided by RefSeq, Jan 2010] (NCBI Entrez Gene Database, 4094)
Link: https://ncbi.nlm.nih.gov/gene/4094
